# RBCK1 (RANBP2-type and C3HC4-type zinc finger containing 1)

Organism: Homo sapiens
Source: ChEA3 tissue library, lung
Content: genes co-expressed with the factor in samples of this tissue

Co-expressed genes (300):
TRIB3, SLC3A2, HKDC1, SQSTM1, KRT83, TCEA1P3, AKR1B10P1, DDRGK1, CEBPG, HTR1D, IGFBP1, SEPHS2, SLC16A13, SDF2L1, VN1R48P, IGDCC4, LONP1, NR0B1, AARS1, SLC4A2, SYVN1, CDC25B, AIFM2, MAFG, PCDHAC2,
MAP3K10, ARSL, GCNT3, PCDHAC1, PDIA4, NPIPB7, SLC33A2, DNAJC12, SLC35B1, HYOU1, SLC45A4, RP11-757O6.6, KCTD15, TCEA1, MANF, ENTPD6, TSKU, AMIGO2, STEAP1, CTD-2269E23.4, ISOC2, PSAT1, MLST8, SCARB1, FA2H,
RPS16, OSGIN1, SEC23B, COASY, GRAMD1A, SLC1A5, G6PD, SNORC, SRC, CD99L2, OR1F1, PDIA6, ESRRA, PREB, PRAG1, SLC39A14, RTL8A, TNFRSF10B, MSTO1, IGFL1P1, RAB3IL1, RHPN2, ITPA, RSAD1, TRIM16,
PPIB, ECH1, TRIM16L, BHLHA15, F7, CNNM1, TSSK5P, UCN, PIGO, GNPDA1, SLC35F6, HSPA5, AKR1C3, LMAN2, HCN2, SARS2, NRCAM, DDIT3, AIFM1, SRXN1, TIMP4, MISP, C5, TMEM147, SOX12,
PYCR1, PIERCE2, KRT10, TDP2, MDH2, DUSP4, MRM1, GPX2, POR, PSMC4, CTDNEP1, LTBR, DNAJB11, AGR2, SELENOS, GLI1, PCK2, RP11-495P10.9, EEIG1, GARS1, GJD3, RPH3AL, CPLX2, NALF2, XPOT,
DOK7, FAM131C, DTD1, PGD, TRIM47, RP11-435I10.3, LINC00328-2P, MSTO2P, SLC7A5, SPSB2, TMEM92, BAIAP2L2, PCED1A, CRELD2, YDJC, RAP1GAP, RPS5, EIF3K, KRT81, ZFTRAF1, KIAA1549, SMOC1, EXOSC5, SLC23A2, OXLD1,
MRPS16, TRAPPC6A, YIF1A, ASIC3, CLCN7, BLVRB, ZNF319, SMYD5, RP11-496I2.5, HSP90B1, SPR, MARS1, P4HB, FBXO17, ANTKMT, GABRB3, SMOX, MAF1, AL162151.3, IQSEC2, DERL2, MRPS34, CSGALNACT1, PRR15, NOB1,
SLC52A2, PCDHA11, NME2, ZNF787, SCD, PTDSS2, SACK1G, AKR1B10, MAP7, CA12, ARFIP2, SMKR1, COQ9, ANKRD27, PGLS, GLI4, CNOT3, AC000095.9, RNF187, UQCRFS1, IFNB1, TBCB, FICD, DHCR7, PVR,
CLGN, RASSF10, AC007326.9, ZP3, TYSND1, ASNS, PYGB, PDF, POLRMT, AXIN1, DHX34, HSD17B1P1, ATP2A2, MKKS, RP11-757F18.3, PLCD3, RAB15, NHP2, IDH1, JOSD2, LAMA5, TKT, MRPS26, GSK3A, AHCY,
CCDC97, BCAN, AL135787.1, MIS12, HSF1, RUSF1, MT-CO2, FADS1, RP11-403F21.4, GOLT1A, BOD1, HSD17B14, RPP25, EDA2R, ADGRF4, ABCB6, MRPL45, MEGF8, PABPC1L, SLC35F3, STRA6, STOML2, ME1, TAFAZZIN, TFG,
NR2F6, ABCC3, MSC, TMEM230, SRPRB, IFNL2, PCDHA12, RAB10, KIFC3, FADS2, FSCN2, SLC67A1, IER5L, GMPPA, NT5C, SHMT2, CH17-296N19.1, HIBADH, PCSK9, EIF4EBP1, TVP23C-CDRT4, SLC35C1, SNRPA, PSMF1, TMEM184A,
MRPS12, MAP2K5, GTPBP6, CNIH1, GALE, BCAT2, MAFK, TLE1, RUSC2, IBTK, PUF60, SIGMAR1, PAFAH1B3, IFNL3, SPINT2, SNRPB, TLCD1, NARS1, SDSL, CYC1, GRIN2D, GLIS2, SLC51B, LGR4, CLCF1
